Heimler syndrome 1
Saccharomyces cerevisiae S288C, Alliance of Genome Resources disease annotations

A peroxisomal biogenesis disorder that is characterized by sensorineural hearing loss, generalised enamel hypoplasia of the permanent dentition with normal primary dentition, and nail defects and has material basis in homozygous or compound heterozygous mutations in the PEX1 gene on chromosome 7q21.

Identifier: DOID:0080623
Synonyms: bilateral sensorineural hearing loss, enamel hypoplasia and nail defects; Deafness Enamel Hypoplasia Nail Defects; Hearing Loss, Sensorineural, With Enamel Hypoplasia And Nail Defects; Heimler syndrome; HMLR1; PBD1C
Parent terms: is a autosomal recessive disease; is a peroxisomal biogenesis disorder; is a sensorineural hearing loss; is a amelogenesis imperfecta; is a Malformed Nails
Evidence codes: IEA electronic annotation

Associated genes (1):
- PEX1 (AAA family ATPase peroxin 1): implicated via orthology, IEA based on PEX1 (Hsa)
